Relations of Homo sapiens MMADHC in curated interaction databases, through Pathway Commons

MMADHC interacts with AAMP (IntAct/BioGRID) [PMID 27173435]; AURKAIP1 (IntAct/BioGRID) [PMID 28514442, 33961781]; C1orf94 (IntAct/BioGRID) [PMID 28514442, 33961781]; CCDC69 (BioGRID) [PMID 28514442, 33961781]; CFAP107 (BioGRID) [PMID 33961781]; CIMAP1A (BioGRID) [PMID 33961781]; CIMAP2 (BioGRID) [PMID 33961781]; CINP (IntAct/BioGRID) [PMID 32296183]; CISD3 (BioGRID) [PMID 27499296]; CREB5 (IntAct/BioGRID) [PMID 32296183]; FBXO11 (BioGRID) [PMID 33961781]; FGL1 (IntAct/BioGRID) [PMID 26186194, 28514442]; GADD45GIP1 (BioGRID) [PMID 33961781]; GIGYF1 (BioGRID) [PMID 33961781]; HOXB8 (BioGRID) [PMID 33961781]; HOXC8 (BioGRID) [PMID 33961781]; KIF12 (IntAct/BioGRID) [PMID 26186194, 28514442]; MAP7 (BioGRID) [PMID 33961781]; MKLN1 (IntAct/BioGRID) [PMID 27173435]; MMACHC (IntAct/BioGRID) [PMID 21071249, 26483544]; MRPS24 (IntAct/BioGRID) [PMID 28514442]; MRPS26 (BioGRID) [PMID 33961781]; NDUFS7 (IntAct/BioGRID) [PMID 28514442, 33961781]; PLA2G2D (BioGRID) [PMID 33961781]; PMFBP1 (IntAct/BioGRID) [PMID 27173435].
MMADHC interacts with POU4F2 (IntAct/BioGRID) [PMID 32296183]; PRNP (BioGRID) [PMID 21301993]; RASL10B (IntAct/BioGRID) [PMID 28514442, 33961781]; SDHB (IntAct/BioGRID) [PMID 28514442]; SFPQ (IntAct/BioGRID) [PMID 28514442, 33961781]; SPMIP6 (IntAct/BioGRID) [PMID 26186194, 28514442, 33961781]; TBC1D7 (IntAct/BioGRID) [PMID 32296183]; TSGA10IP (BioGRID) [PMID 33961781].